Organism: Homo sapiens
Source: Harmonizome dataset GeneRIF Biological Term Annotations
Set type: biological term
Association: gene-biological term associations from literature-supported statements describing functions of genes
Measurement: association by literature curation

Genes (10):
- APCS (amyloid P component, serum)
- B3GAT1 (beta-1,3-glucuronyltransferase 1)
- BDNF (brain derived neurotrophic factor)
- CALR (calreticulin)
- HTR2A (5-hydroxytryptamine receptor 2A)
- IL6 (interleukin 6)
- MMP9 (matrix metallopeptidase 9)
- PLAT (plasminogen activator, tissue type)
- SLC6A4 (solute carrier family 6 member 4)
- TPH1 (tryptophan hydroxylase 1)

Gene set: psychoses
Disorders in which there is a loss of ego boundaries or a gross impairment in reality testing with delusions or prominent hallucinations. (From DSM-IV, 1994). Psychiatric illness or diseases manifested by breakdowns in the adaptational process expressed primarily as abnormalities of thought, feeling, and behavior producing either distress or impairment of function (MeSH). (Experimental Factor Ontology, EFO_0000677)
